Disease: DiGeorge syndrome
Species: Mus musculus
Database: Rat Genome Database disease ontology annotations
Description: A syndrome that has material basis in a large deletion of the chromosome 22q11.2 region which includes the DGS gene needed for development of the thymus and related glands with subsequent lack of T-cell production.
Identifier: DOID:11198
Synonyms: 22q11.2 deletion syndrome; 22q11.2DS; autosomal dominant Opitz G Bbb syndrome; chromosome 22q11.2 deletion syndrome; DGS; DiGeorge's syndrome
Parent terms: is a autosomal dominant disease; is a 22q11 Deletion Syndrome
Evidence codes: IAGP association of genotype and phenotype; IGI genetic interaction; IMP mutant phenotype; ISO sequence orthology

Genes annotated directly (12):
- Aldh1a2 (aldehyde dehydrogenase family 1, subfamily A2): IAGP from MouseDO; IMP PMID:12563036
- Arvcf (armadillo repeat gene deleted in velocardiofacial syndrome): ISO PMID:9126485
- Comt (catechol-O-methyltransferase): ISO from ClinVar PMID:25741868; ISO from CTD PMID:8886163
- Crkl (Crk like proto-oncogene, adaptor protein): IAGP from MouseDO; ISO from CTD PMID:16399080
- Dvl1 (dishevelled segment polarity protein 1): ISO PMID:8644734
- Fgf8 (fibroblast growth factor 8): IAGP from MouseDO; ISO from CTD PMID:16399080
- Hnf1a (HNF1 homeobox A): ISO from ClinVar PMID:10333057
- Kat6a (K(lysine) acetyltransferase 6A): IAGP from MouseDO; IMP PMID:22921202
- Tbx1 (T-box 1): IAGP from MouseDO; IGI PMID:22921202; IGI PMID:25197075; 4 more
- Tert (telomerase reverse transcriptase): ISO from ClinVar PMID:15814878
- Trp53 (transformation related protein 53): IGI PMID:25197075
- Ufd1 (ubiquitin recognition factor in ER-associated degradation 1): ISO PMID:10024240

Genes annotated directly: IAGP from MouseDO (10):
Chrd, Dicer1, Dock1, Foxn1, Hoxa3, Ndst1, Plxnd1, Tgfbr2, Vegfa, Zfp366

Genes annotated directly: ISO from CTD (4):
- Dgcr2 (DiGeorge syndrome critical region gene 2)
- Dgcr6 (DiGeorge syndrome critical region gene 6)
- Dgcr8 (DGCR8, microprocessor complex subunit)
- Ess2 (ess-2 splicing factor)
